Organism: Caenorhabditis elegans
Source: Alliance of Genome Resources curated wild-type expression

Genes expressed here (46):
- ceh-30 (Homeobox protein ceh-30): (L4 larva Ce, in situ reporter) PMID:32814896
- ceh-39 (Homeobox protein ceh-39): (L4 larva Ce, in situ reporter) PMID:32814896
- srx-3 (7TM GPCR serpentine receptor class x (Srx) domain-containing protein): (Nematoda Life Stage, in situ reporter) PMID:29293491
- che-7 (Innexin): (Nematoda Life Stage, in situ reporter) PMID:19621339
- unc-7 (Innexin;Innexin unc-7): (Nematoda Life Stage, in situ reporter) PMID:19621339
- inx-18 (Innexin): (Nematoda Life Stage, in situ reporter) PMID:19621339
- ceh-44 (Homeobox protein cut-like ceh-44): (L4 larva Ce, expression assay) PMID:32814896
- nlg-1 (Carboxylesterase type B domain-containing protein;Neuroligin-1): (Nematoda Life Stage, in situ reporter) PMID:30559302
- ceh-88 (Homeobox domain-containing protein): (L4 larva Ce, in situ reporter) PMID:32814896
- glr-1 (Glutamate receptor 1): (Nematoda Life Stage, expression assay) PMID:7477294; (Nematoda Life Stage, in situ reporter) PMID:33378642
- zfh-2 (Zinc Finger and Homeobox;Zinc finger homeobox protein 4;Zinc finger protein): (L4 larva Ce, expression assay) PMID:32814896
- lin-11 (Protein lin-11): (L4 larva Ce, expression assay) PMID:32814896; (L4 larva Ce, in situ reporter) PMID:28215941; 2 more
- lin-41 (Protein lin-41): (Nematoda Life Stage, expression assay) PMID:35622497
- hlh-34 (Helix-loop-helix 34): (Nematoda Life Stage, in situ reporter) PMID:32273286; (Nematoda Life Stage, in situ reporter) PMID:25594177; 2 more
- inx-8 (Innexin-8): (Nematoda Life Stage, in situ reporter) PMID:19621339
- ceh-10 (Homeobox protein ceh-10): (Nematoda Life Stage, in situ reporter) PMID:7789259
- unc-30 (Homeobox domain-containing protein;Homeobox protein unc-30): (L4 larva Ce, in situ reporter) PMID:32814896
- flp-12 (FMRF-Like Peptide): (Nematoda Life Stage, in situ reporter) PMID:33378642; (Nematoda Life Stage, in situ reporter) PMID:15236235
- egl-4 (cGMP-dependent protein kinase;cGMP-dependent protein kinase egl-4): (Nematoda Life Stage, in situ reporter) PMID:12571101
- ser-5 (G-protein coupled receptors family 1 profile domain-containing protein): (Nematoda Life Stage, in situ reporter) PMID:22768843; (Nematoda Life Stage, in situ reporter) PMID:25594177
- ceh-48 (One cut domain family member): (L4 larva Ce, in situ reporter) PMID:32814896
- mls-2 (Homeobox protein mls-2): (L4 larva Ce, in situ reporter) PMID:32814896
- ceh-38 (Homeobox protein ceh-38;One cut domain family member): (L4 larva Ce, in situ reporter) PMID:32814896
- ceh-21 (Homeobox protein ceh-21): (L4 larva Ce, in situ reporter) PMID:32814896
- flp-26 (GGAGEPLAFSPDMLSLRF-amide): (Nematoda Life Stage, in situ reporter) PMID:33378642
- zag-1 (Zinc finger E-box-binding homeobox protein zag-1): (L4 larva Ce, in situ reporter) PMID:32814896
- ceh-58 (Homeobox domain-containing protein): (L4 larva Ce, expression assay) PMID:32814896
- ceh-41 (Homeobox domain-containing protein): (L4 larva Ce, in situ reporter) PMID:32814896
- ida-1 (Receptor-type tyrosine-protein phosphatase-like ida-1): (Nematoda Life Stage, in situ reporter) PMID:11086294
- cam-1 (Tyrosine-protein kinase receptor cam-1): (Nematoda Life Stage, in situ reporter) PMID:10556063
- xdh-1 (xanthine dehydrogenase): (Nematoda Life Stage, in situ reporter) PMID:32009302
- ceh-82 (Homeobox domain-containing protein): (L4 larva Ce, in situ reporter) PMID:32814896
- inx-12 (Innexin-12): (Nematoda Life Stage, in situ reporter) PMID:19621339
- glr-4 (GLutamate Receptor family (AMPA)): (Nematoda Life Stage, in situ reporter) PMID:33378642
- unc-42 (Homeobox protein unc-42): (Nematoda Life Stage, expression assay) PMID:34165428; (Nematoda Life Stage, immunohistochemistry) PMID:10207148
- unc-9 (Innexin;Innexin unc-9): (Nematoda Life Stage, in situ reporter) PMID:19621339
- C33A12.4 (TFIP11): (Nematoda Life Stage, in situ reporter) PMID:15693946
- ceh-100 (Homeobox domain-containing protein): (L4 larva Ce, expression assay) PMID:32814896
- rig-1 (neuRonal IGCAM): (Nematoda Life Stage, in situ reporter) PMID:19341471
- add-1 (Adducin-related protein 1;Class II aldolase/adducin N-terminal domain-containing protein): (Nematoda Life Stage, in situ reporter) PMID:22307086
- ceh-74 (Homeobox domain-containing protein): (L4 larva Ce, in situ reporter) PMID:32814896
- exc-7 (RRM domain-containing protein): (newly molted young adult hermaphrodite Ce, expression assay) PMID:32550450
- dkf-2 (Serine/threonine-protein kinase dkf-2): (Nematoda Life Stage, in situ reporter) PMID:19671928
- pdf-1 (Pigment dispersing factor homolog pdf-1): (Nematoda Life Stage, in situ reporter) PMID:33378642
- unc-103 (Cyclic nucleotide-binding domain-containing protein;Potassium voltage-gated channel unc-103): (Nematoda Life Stage, in situ reporter) PMID:12684455
- tab-1 (Homeobox domain-containing protein): (Nematoda Life Stage, in situ reporter) PMID:33378642; (Nematoda Life Stage, in situ reporter)

Structure: AVJR
Neuron, synapses like AVHL/R
Identifier: WBbt:0003846
Parent terms: is a lateral ganglion right neuron; is a head neuron; is a AVJ; is a embryonic cell
